# negative regulation of cholesterol import

Organism: Macaca mulatta
Source: Gene Ontology annotations
Aspect: biological process
Evidence codes: IEA electronic annotation

Any process that decreases the rate, frequency or extent of cholesterol import. Cholesterol import is the directed movement of cholesterol into a cell or organelle.

Genes annotated directly (2):
- APOA2 (apolipoprotein A2): involved in, IEA
- ADIPOQ (adiponectin, C1Q and collagen domain containing): involved in, IEA

Identifier: GO:0060621
Parent terms: is a negative regulation of cholesterol transport; is a regulation of cholesterol import
Regulates: negatively regulates cholesterol import
